Organism: Homo sapiens
Source: Harmonizome dataset DISEASES Text-mining Gene-Disease Association Evidence Scores
Set type: disease
Association: gene-disease associations from automated text-mining of biomedical literature
Measurement: association by text-mining

Genes (81):
KRIT1, PYM1, SNN, MRI1, F8, CD34, HBA1, UBA52, HBA2, RNF25, FUCA2, ADAM2, PDCD10, CMC1, ARHGAP32, CHRNB1, DERL1, FUCA1, CHRND, CCM2, SMTN, SHC3, ERCC6L, CHRNE, SERPINC1,
SDCBP, CYS1, GJA5, F2, RAP1A, TNFRSF6B, ACOT13, TGFA, VIM, AFP, NHERF1, NECTIN1, SAG, CHRNA1, GJA4, MIB1, STAB2, VWF, VEGFA, APOLD1, KAT2B, WIPF2, SMUG1, HSPA5, REEP5,
LORICRIN, FXYD5, ALB, PITX1, PGM1, MSH3, NBPF10, SERPIND1, ACTA1, ARHGEF1, FH, CYB5A, CD68, IRF4, GRIN2A, DLL1, TGFBI, SERPINF2, FTL, FTH1, PGRMC1, PROS1, MKI67, APPL1, CDH5,
MGMT, AIF1, XBP1, F3, GGT1, PLG

Set: cavernous hemangioma
